# NA, Blood

Organism: Mus musculus
Source: singleCellBase
Tissue: Blood

Markers, PMID 29440259 (2):
- Cd34 (CD34 antigen)
- Mycn (Mycn proto-oncogene, bHLH transcription factor)

Markers, PMID 29440259 (3):
Egr1, Fos, Junb

Markers, PMID 29440259 (2):
- Ikzf1 (IKAROS family zinc finger 1)
- Spi1 (Spi-1 proto-oncogene)

Markers, PMID 29440259 (3):
- Cdc20 (cell division cycle 20)
- Cdk1 (cyclin dependent kinase 1)
- E2f2 (E2F transcription factor 2)

Subtypes: Multipotent progenitors; LMPP cells; CLP cells; Pro-B1 cells
Papers: Three-step transcriptional priming that drives the commitment of multipotent progenitors toward B cells
